gga-miR-187-3p
Gallus gallus, miRDB v6.0

Method: targets predicted by MirTarget, scored from 50 to 100; a score above 80 is most likely real

Predicted targets, score 80 to 90 (4):
ABCC9, EBF2, F7, RBBP5

Transcript models since retired from RefSeq, score 80 or more (7):
XM_015291572, XM_015291577, XM_015275749, XM_015291593, XM_015291576, XM_015291564, XM_015291583
